Organism: Homo sapiens
Source: miEAA, NPInter mature

microRNAs (10):
hsa-miR-29b-2-5p hsa-miR-589-3p hsa-miR-205-3p hsa-miR-3153 hsa-miR-3122 hsa-miR-514b-3p hsa-miR-3148 hsa-miR-513c-5p hsa-miR-9-3p hsa-miR-195-3p

microRNA set: FGF18
